Nucleoside phosphatase GDA1/CD39
Homo sapiens, Harmonizome dataset InterPro Predicted Protein Domain Annotations

Link: https://www.ebi.ac.uk/interpro/entry/IPR000407
Set type: protein domain
Association: protein-protein domain associations by sequence similarity to domain signatures
Measurement: association by computational motif search

Genes (8):
- ENTPD7 (ectonucleoside triphosphate diphosphohydrolase 7)
- ENTPD1 (ectonucleoside triphosphate diphosphohydrolase 1)
- ENTPD4 (ectonucleoside triphosphate diphosphohydrolase 4)
- ENTPD3 (ectonucleoside triphosphate diphosphohydrolase 3)
- ENTPD8 (ectonucleoside triphosphate diphosphohydrolase 8)
- ENTPD5 (ectonucleoside triphosphate diphosphohydrolase 5)
- ENTPD2 (ectonucleoside triphosphate diphosphohydrolase 2)
- ENTPD6 (ectonucleoside triphosphate diphosphohydrolase 6)
